Gene set: GPR183
Species: Homo sapiens
Database: Harmonizome dataset Pathway Commons Protein-Protein Interactions
Description: G protein-coupled receptor 183. This gene was identified by the up-regulation of its expression upon Epstein-Barr virus infection of primary B lymphocytes. This gene is predicted to encode a G protein-coupled receptor that is most closely related to the thrombin receptor. Expression of this gene was detected in B-lymphocyte cell lines and lymphoid tissues but not in T-lymphocyte cell lines or peripheral blood T lymphocytes. The function of this gene is unknown. [provided by RefSeq, Jul 2008] (NCBI Entrez Gene Database, 1880)
Link: http://www.ncbi.nlm.nih.gov/gene/1880
Set type: interacting protein
Association: protein-protein associations from low-throughput or high-throughput protein-protein interaction data
Measurement: association by data aggregation

Genes (2):
MTA1 UBC
